Organism: Homo sapiens
Source: Enrichr library Virus-Host PPI P-HIPSTer 2020
Set type: human proteins that interact, or are predicted to interact, with a virus or viral protein
Resource: http://phipster.org/

Genes (48):
YWHAZ, YWHAE, CD8A, ATP1B1, CD101, YWHAQ, VCAM1, C2, YWHAG, APP, SRC, STAT3, BAG3, CSMD2, GABBR1, CFHR4, CFH, SRPX, CD46, NPM1, ATM, SUSD4, CSNK2A2, CSMD3, YWHAH,
SEZ6L2, YWHAB, SVEP1, ITGA4, ITSN1, CD55, CFHR5, TERF2, GRB2, FBLN7, SFN, CFHR1, ICAM1, SUMO2, FN1, EP300, C4BPB, CSMD1, SELP, BRCA1, CSNK2A1, CFHR3, STAT1

Gene set: Echovirus E17 VP3
